AGBL3 (Homo sapiens): relations recorded in curated interaction databases

AGBL3 interacts with ANLN (BioGRID) [PMID 31586073]; CLIC3 (BioGRID) [PMID 33961781]; DDX39A (BioGRID) [PMID 32393512]; ECT2 (BioGRID) [PMID 31586073]; KIF20A (BioGRID) [PMID 31586073]; LIAT1 (BioGRID) [PMID 33961781].